hydrolase activity
Candida dubliniensis CD36, Gene Ontology annotations

Catalysis of the hydrolysis of various bonds, e.g. C-O, C-N, C-C, phosphoric anhydride bonds, etc.

Identifier: GO:0016787
Parent terms: is a catalytic activity
Child terms with annotated genes: peptidase activity (76); hydrolase activity, acting on ester bonds (114); hydrolase activity, acting on glycosyl bonds (37); hydrolase activity, acting on carbon-nitrogen (but not peptide) bonds (23); hydrolase activity, acting on acid anhydrides (127); serine hydrolase activity (16); palmitoyl hydrolase activity (1)
Aspect: molecular function
Further genes annotated only to more specific terms: 351
Evidence codes: IEA electronic annotation

Genes annotated directly: enables, IEA (56):
CD36_45750, MPH1, CD36_23900, CD36_70810, GDA1, CD36_04550, PPZ1, CD36_05590, SIT4, DBR1, CD36_81220, ASM3, CD36_40900, CD36_16360, CD36_41730, CDC48, GLC7, FGR10, PPH21, DAL1, URA4, CD36_54810, FCA1, CD36_73160, CD36_41720,
CD36_52190, CD36_71050, CD36_41700, CD36_13280, CD36_02580, CD36_50310, CD36_52040, CD36_03910, PPH3, CNA1, CD36_06970, CD36_41630, PHO2, MRE11, PPG1, CD36_46660, CD36_84980, CD36_18450, CD36_24710, CD36_28050, SAL6, CD36_42910, PPT1, HMI1, CD36_53970,
CD36_46330, PHO100, YSA1, HYU1, CD36_53650, DAC1
